DUSP1 (Homo sapiens): relations recorded in curated interaction databases

DUSP1 interacts with AATK (IntAct/BioGRID) [PMID 28065597]; ABHD14B (BioGRID) [PMID 27432908]; ACP1 (BioGRID) [PMID 27432908]; AMFR (BioGRID) [PMID 31061093]; AP3S1 (BioGRID) [PMID 27432908]; APRT (BioGRID) [PMID 27432908]; ATF2 (BIND) [PMID 15546613]; BLVRA (BioGRID) [PMID 27432908]; CAPRIN1 (IntAct/BioGRID) [PMID 31980649]; CCAR2 (IntAct/BioGRID) [PMID 31980649]; CDC34 (IntAct) [PMID 16286470]; CDC6 (BIND) [PMID 16109380]; CHUK (BioGRID) [PMID 10022904]; CKS1B (IntAct/BioGRID/HPRD) [PMID 16286470, 18519678]; COPZ1 (BioGRID) [PMID 27432908]; COX4I1 (BioGRID) [PMID 27432908]; CSNK2A1 (BIND) [PMID 15893730]; CSNK2B (BIND) [PMID 15893730]; CTDP1 (BIND) [PMID 15893730]; CUL1 (IntAct) [PMID 16286470]; DAP3 (IntAct/BioGRID) [PMID 31980649]; DDX28 (IntAct/BioGRID) [PMID 31980649]; DHX30 (IntAct/BioGRID) [PMID 31980649]; DR1 (BIND) [PMID 15893730]; DRAP1 (BIND) [PMID 15893730].
DUSP1 interacts with DSP (IntAct/BioGRID) [PMID 31980649]; DUSP3 (BioGRID) [PMID 27432908]; E2F1 (BIND) [PMID 15706352]; E2F2 (BIND) [PMID 15706352]; E2F3 (BIND) [PMID 15706352]; E2F4 (BIND) [PMID 11799067, 15525513, 15706352, 15782160]; ECHDC1 (BioGRID) [PMID 27432908]; ELAVL1 (IntAct/BioGRID) [PMID 31980649]; ERC1 (IntAct/BioGRID) [PMID 31980649]; ERCC3 (BIND) [PMID 15893730]; EYA2 (BioGRID) [PMID 27432908]; FASTKD2 (IntAct/BioGRID) [PMID 31980649]; FBXO32 (BioGRID) [PMID 19117950]; FOXM1 (BIND) [PMID 15654331]; GTF2F1 (BIND) [PMID 15893730]; HDDC2 (BioGRID) [PMID 27432908]; HNRNPAB (IntAct/BioGRID) [PMID 31980649]; HNRNPK (IntAct/BioGRID) [PMID 31980649]; HNRNPL (IntAct/BioGRID) [PMID 31980649]; HNRNPLL (IntAct/BioGRID) [PMID 31980649]; HSPA4 (BioGRID/HPRD) [PMID 15677475]; HSPB1 (IntAct/BioGRID) [PMID 31980649]; HSPB2 (IntAct/BioGRID) [PMID 26465331]; ICMT (BioGRID) [PMID 27432908]; IGF2BP2 (IntAct/BioGRID) [PMID 31980649].
DUSP1 interacts with IGF2BP3 (IntAct/BioGRID) [PMID 31980649]; IKBKB (BioGRID) [PMID 10022904]; ILF2 (IntAct/BioGRID) [PMID 31980649]; ILF3 (IntAct/BioGRID) [PMID 31980649]; JUN (BIND) [PMID 15546613]; KDM5A (BIND) [PMID 15949438]; KHDRBS1 (IntAct/BioGRID) [PMID 31980649]; LARP1 (IntAct/BioGRID) [PMID 31980649]; LRPPRC (IntAct/BioGRID) [PMID 31980649]; MAPK1 (IntAct/BioGRID/HPRD) [PMID 10617468, 11278799, 16286470, 18519678, 27432908, 31980649]; MAPK10 (BioGRID) [PMID 11359773]; MAPK12 (IntAct/BioGRID/HPRD) [PMID 11062068, 25241761]; MAPK14 (IntAct/BioGRID/HPRD) [PMID 7535770, 11278799, 11359773, 20347885, 20936779, 25241761 and 3 more]; MAPK3 (IntAct/BioGRID/HPRD) [PMID 10617468, 11278799, 20347885, 25241761, 31980649]; MAPK8 (BioGRID/HPRD) [PMID 11278799, 28675297]; MAPK9 (BioGRID) [PMID 11359773, 28675297]; MAPT (BioGRID) [PMID 7616230]; MAT2A (BioGRID) [PMID 28675297]; MCM5 (BIND) [PMID 16109380]; MED23 (BIND) [PMID 15893730]; MRPL17 (IntAct/BioGRID) [PMID 31980649]; MRPL49 (IntAct/BioGRID) [PMID 31980649]; MRPL50 (IntAct/BioGRID) [PMID 31980649]; MRPS31 (IntAct/BioGRID) [PMID 31980649]; MRPS35 (IntAct/BioGRID) [PMID 31980649].
DUSP1 interacts with MTDH (IntAct/BioGRID) [PMID 31980649]; MTMR12 (BioGRID) [PMID 27432908]; MYC (BIND) [PMID 15944709]; NCBP1 (IntAct/BioGRID) [PMID 31980649]; NDUFA13 (BioGRID) [PMID 27432908]; NFE2L2 (BioGRID) [PMID 31811110]; ORC1 (BIND) [PMID 16109380]; ORC2 (BIND) [PMID 16109380]; ORC4 (BIND) [PMID 16109380]; PABPC1 (IntAct/BioGRID) [PMID 31980649]; PABPC3 (IntAct/BioGRID) [PMID 31980649]; PABPC4 (IntAct/BioGRID) [PMID 31980649]; PABPN1 (IntAct/BioGRID) [PMID 31980649]; PARK7 (BioGRID) [PMID 27432908]; PCBP2 (IntAct/BioGRID) [PMID 31980649]; POLR1H (IntAct/BioGRID) [PMID 21988832]; POLR2A (BIND) [PMID 15899964]; POLR2D (BIND) [PMID 15893730]; PRKCI (BioGRID) [PMID 10022904]; PRPS1 (IntAct/BioGRID) [PMID 31980649]; PSMA1 (BioGRID) [PMID 28675297]; PSMD1 (BioGRID) [PMID 28675297]; PTBP1 (IntAct/BioGRID) [PMID 31980649]; PTCD1 (IntAct/BioGRID) [PMID 31980649]; PTPN1 (BioGRID) [PMID 27432908].
DUSP1 interacts with RB1 (BIND) [PMID 15949438]; RBL2 (BIND) [PMID 15525513, 15949438]; RHOBTB1 (BIND) [PMID 15949438]; ROR2 (IntAct/BioGRID) [PMID 28065597]; RPS27A (HPRD) [PMID 16286470]; RPUSD3 (IntAct/BioGRID) [PMID 31980649]; SKP2 (IntAct/BioGRID/HPRD) [PMID 16286470, 18519678, 34697729]; SLIRP (IntAct/BioGRID) [PMID 31980649]; SNX17 (BioGRID) [PMID 27432908]; SRM (BioGRID) [PMID 27432908]; SRRM1 (IntAct/BioGRID) [PMID 31980649]; SSR4 (IntAct/BioGRID) [PMID 31980649]; STAMBPL1 (BioGRID) [PMID 35236965]; STAT5A (BIND) [PMID 15735688]; STAU1 (IntAct/BioGRID) [PMID 31980649]; SUB1 (BIND) [PMID 15893730]; SYNCRIP (IntAct/BioGRID) [PMID 31980649]; TAF1 (BIND) [PMID 15899964]; TBP (BIND) [PMID 15893730]; TMEM97 (BioGRID) [PMID 27432908]; TRIM46 (BioGRID) [PMID 31918570]; TRUB2 (IntAct/BioGRID) [PMID 31980649]; U2AF2 (IntAct/BioGRID) [PMID 31980649]; UBA52 (HPRD) [PMID 16286470]; UBB (IntAct/HPRD) [PMID 16286470].
DUSP1 interacts with UBC (HPRD) [PMID 16286470]; UBR3 (BioGRID) [PMID 35332432]; USP33 (BioGRID) [PMID 31857702]; USP49 (BioGRID) [PMID 30246457]; YBX1 (IntAct/BioGRID) [PMID 31980649].